Organism: Homo sapiens
Source: Harmonizome dataset TargetScan Predicted Nonconserved microRNA Targets
Set type: microRNA
Association: target gene-microRNA associations predicted using nonconserved miRNA seed sequences
Measurement: association by computational motif search

Genes (275):
IL24, OR56A1, EMCN, RPP38-DT, ST7L, MARCHF6, TENM3, PLCD4, SIRT5, ITM2B, ARHGEF33, SLC4A8, ZNF699, HTR5A, GAGE1, CFAP298, KIF15, HS3ST5, DUS4L, SLCO1C1, TMEM214, MECR, OTUB2, P2RY8, GON4L,
FUT8, KLF5, PTGES3, CYP4F3, AARSD1, PSMC2, CCDC86, MACF1, EXTL3, GBA2, ADRA1A, ETS2, TUBA8, AUTS2, CTSS, SNTB1, UTP20, GRID2IP, BORCS5, TMEM212, C9orf163, RTKN2, LRRC10, COL21A1, DCX,
MTM1, ZMYM3, MINDY1, RNF135, SLC25A41, SMCO1, PAK2, CC2D2A, LAPTM4B, MTURN, PLEKHO2, VPS13B, PLPP5, ZNF425, C10orf95, INPP4A, KIAA1614, CALHM1, CCL22, SPATA6, SLC7A7, SLC28A1, SGCB, RPL10, SLC45A2,
CNDP2, HDGF, ABHD11, DIO3, EDARADD, CAMTA1, PTGFR, USP51, DNHD1, CXCR1, NAALADL2, LPIN1, TRIB1, HEMK2, SHCBP1, ANHX, FAM229B, PRR23C, NT5M, DDX3Y, KCNK6, N4BP3, MICU1, CLCN5, CPT2,
LDB1, SH3GLB2, MTUS1, JRK, DAPK3, GPX7, DOK3, RILPL1, DIS3, SLAMF7, ALDH8A1, PTAR1, DNAL4, SCYL3, FBXO25, MAPDA, ASAP3, MDFI, GRID1, YAP1, CAVIN1, FAM170B, COG5, TRPS1, FOXJ1,
MPPED1, RAD1, S100PBP, NSRP1, ZFP36L2, SGK3, GATAD1, CBX6, ZNF81, NUP62, CDKL4, APOOL, MAPRE2, KRT32, PMM2, TTC39C, SERPINB13, FHDC1, RALGPS2, C8orf44-SGK3, FAM135B, PTGDR2, TC2N, SFRP1, NLGN4Y,
CDC42EP3, SYT9, ARL17A, MTMR6, PRRC2B, FOXI1, ZNF660, SLC25A12, COL6A1, HSD17B12, ITGA10, QNG1, PUM2, RPL28, NRL, BIN3, NLGN4X, ODF2L, LATS1, MTMR10, FAM227A, DDX52, PCP4L1, ADPRH, TRMT2A,
GALNT6, CYP39A1, VANGL2, WDR33, OPA1, RAB9B, CPE, CYP11B1, ELP5, UBOX5, TRAF4, NUDT4, BCORL1, MYL6, SPANXN1, KLF3, NKD1, LZTS3, SRSF7, CHST3, IL2RB, RSKR, RHOBTB3, RAB41, PHEX,
ZBTB14, ADD3, SPRYD4, AADACL3, LNX1, S1PR2, MAGI3, C1orf52, PRAMEF12, CHRFAM7A, DNAJC21, TMEM144, BARHL1, PIP5K1A, ANKIB1, PRRG4, C3orf38, TMIE, SEC14L2, RMDN2, PRAMEF8, SLC35A4, NCCRP1, GPRIN3, FLRT1,
NOL8, XAF1, CELF6, CAMKV, TXLNA, APOBEC3C, SLC1A3, ZRANB2, SCUBE3, FZD3, ADM2, TBC1D3H, TBC1D3F, TBC1D3C, TBC1D3, ZNF385C, MAP7D3, WNT4, CDC6, TRIM14, SPRYD7, SLC7A6, PNKD, DYNLT5, ATP8B2,
EPS8L3, ZRANB1, MTF1, CTSV, PARVA, TBC1D3B, SV2B, SPG7, AREL1, SLC15A2, RBM3, PPP1R8, SFMBT1, LONRF2, QRSL1, SPACA3, KRTAP5-8, CDC14B, AP1S3, PAQR6, PPP2R2C, ESCO1, NALF2, TMEM132B, LYST

Gene set: hsa-miR-3135
Link: http://www.targetscan.org/cgi-bin/targetscan/vert_70/targetscan.cgi?mirg=hsa-miR-3135
